GO term: regulation of mitotic nuclear division
Species: Mus musculus
Database: Gene Ontology annotations
Description: Any process that modulates the frequency, rate or extent of mitosis.
Identifier: GO:0007088
Synonyms: regulation of mitosis
Parent terms: is a regulation of mitotic cell cycle; is a regulation of cell cycle process; is a regulation of nuclear division
Regulates: regulates mitotic nuclear division
Child terms with annotated genes: negative regulation of mitotic nuclear division (46); positive regulation of mitotic nuclear division (50); regulation of mitotic cell cycle spindle assembly checkpoint (23)
Aspect: biological process
Evidence codes: IBA biological aspect of ancestor; IDA direct assay; IEA electronic annotation; IMP mutant phenotype; ISO sequence orthology; ISS sequence or structural similarity; NAS non-traceable author statement; TAS traceable author statement

Genes annotated directly (20):
- Obsl1 (obscurin-like 1): involved in, ISS; ISO
- Nfe2l1 (nuclear factor, erythroid derived 2,-like 1): acts upstream of or within, IMP PMID:22971132
- Tubg1 (tubulin, gamma 1): involved in, TAS PMID:15007207
- Cdc42 (cell division cycle 42): acts upstream of or within, IMP (regulates mitotic nuclear division) PMID:16892058
- Ccdc8 (coiled-coil domain containing 8): involved in, ISS; IBA; ISO
- Mki67 (antigen identified by monoclonal antibody Ki 67): involved in, ISS; IBA; ISO
- Rcc1 (regulator of chromosome condensation 1): involved in, IEA; ISO
- Cul9 (cullin 9): involved in, ISS; IEA; ISO
- Cdk11b (cyclin dependent kinase 11B): acts upstream of or within, IMP PMID:15060143
- Ywhah (tyrosine 3-monooxygenase/tryptophan 5-monooxygenase activation protein, eta polypeptide): involved in, NAS PMID:12176032
- Fbxo5 (F-box protein 5): involved in, IEA
- Pdxp (pyridoxal (pyridoxine, vitamin B6) phosphatase): involved in, ISS; IEA; ISO
- Cav2 (caveolin 2): involved in, IEA; ISO
- Cenpe (centromere protein E): involved in, IMP PMID:12361599
- Cul7 (cullin 7): involved in, ISS; IBA; IEA; ISO
- Bora (bora, aurora kinase A activator): involved in, ISS; IBA; IEA; ISO
- Fbxo43 (F-box protein 43): involved in, IEA; IBA
- L3mbtl1 (L3MBTL1 histone methyl-lysine binding protein): involved in, ISS; ISO
- Cdca2 (cell division cycle associated 2): involved in, IBA
- Fbxw5 (F-box and WD-40 domain protein 5): involved in, IDA PMID:23314863

Further genes annotated to more specific terms (101):
- Pdgfb (platelet derived growth factor subunit B)
- Zw10 (zw10 kinetochore protein)
- Ccnb1 (cyclin B1)
- Egf (epidermal growth factor)
- Tnf (tumor necrosis factor)
- Ik (IK cytokine)
- Ndc80 (NDC80 kinetochore complex component)
- Cd28 (CD28 antigen)
- Prap1 (proline-rich acidic protein 1)
- Insr (insulin receptor)
- Klhl22 (kelch-like 22)
- Esr1 (estrogen receptor 1 (alpha))
- Igf1r (insulin-like growth factor I receptor)
- Zwilch (zwilch kinetochore protein)
- Mad1l1 (MAD1 mitotic arrest deficient 1-like 1)
- Dmrt1 (doublesex and mab-3 related transcription factor 1)
- Gen1 (GEN1, Holliday junction 5' flap endonuclease)
- Edn1 (endothelin 1)
- Anapc15 (anaphase promoting complex C subunit 15)
- Spdl1 (spindle apparatus coiled-coil protein 1)
- Ska3 (spindle and kinetochore associated complex subunit 3)
- Dusp1 (dual specificity phosphatase 1)
- Cdca8 (cell division cycle associated 8)
- Nusap1 (nucleolar and spindle associated protein 1)
- Kntc1 (kinetochore associated 1)
- Tom1l2 (target of myb1-like 2 (chicken))
- Nsmce2 (NSE2/MMS21 homolog, SMC5-SMC6 complex SUMO ligase)
- Hoxa13 (homeobox A13)
- Igf1 (insulin-like growth factor 1)
- Usp44 (ubiquitin specific peptidase 44)
- Bmp7 (bone morphogenetic protein 7)
- Epgn (epithelial mitogen)
- Nuf2 (NUF2, NDC80 kinetochore complex component)
- Haspin (histone H3 associated protein kinase)
- Knl1 (kinetochore scaffold 1)
- Bub1 (BUB1, mitotic checkpoint serine/threonine kinase)
- Atm (ataxia telangiectasia mutated)
- Lrp5 (low density lipoprotein receptor-related protein 5)
- Met (met proto-oncogene, receptor tyrosine kinase)
- Zwint (ZW10 interactor)
- Sh2b1 (SH2B adaptor protein 1)
- Edn3 (endothelin 3)
- Cdc16 (CDC16 cell division cycle 16)
- Cdk5rap2 (CDK5 regulatory subunit associated protein 2)
- Fgfr2 (fibroblast growth factor receptor 2)
- Anapc7 (anaphase promoting complex subunit 7)
- Pdgfrb (platelet derived growth factor receptor, beta polypeptide)
- Aurkb (aurora kinase B)
- Tom1l1 (target of myb1-like 1 (chicken))
- Incenp (inner centromere protein)
- Tgfa (transforming growth factor alpha)
- Sphk1 (sphingosine kinase 1)
- Spc25 (SPC25, NDC80 kinetochore complex component, homolog (S. cerevisiae))
- Tex14 (testis expressed gene 14 intercellular bridge forming factor)
- Cep192 (centrosomal protein 192)
- Il1a (interleukin 1 alpha)
- Dync1li1 (dynein cytoplasmic 1 light intermediate chain 1)
- Cdc23 (CDC23 cell division cycle 23)
- Fgf8 (fibroblast growth factor 8)
- Pebp1 (phosphatidylethanolamine binding protein 1)
- Tpr (translocated promoter region, nuclear basket protein)
- Plk1 (polo like kinase 1)
- Mad2l1 (MAD2 mitotic arrest deficient-like 1)
- Anapc11 (anaphase promoting complex subunit 11)
- Prpf4b (pre-mRNA processing factor 4B)
- Mtbp (MDM2 binding protein)
- Birc5 (baculoviral IAP repeat-containing 5)
- Xrcc3 (X-ray repair complementing 3)
- Rb1 (RB transcriptional corepressor 1)
- Ube2c (ubiquitin-conjugating enzyme E2C)
- Btc (betacellulin, epidermal growth factor family member)
- Drd3 (dopamine receptor D3)
- Cul3 (cullin 3)
- Arhgap33os (Rho GTPase activating protein 33, opposite strand)
- Ins2 (insulin II)
- Phip (pleckstrin homology domain interacting protein)
- Zfp207 (zinc finger protein 207)
- Smpd3 (sphingomyelin phosphodiesterase 3, neutral)
- Ereg (epiregulin)
- Rad21 (RAD21 cohesin complex component)
- Trip13 (thyroid hormone receptor interactor 13)
- Cdc20 (cell division cycle 20)
- Lcmt1 (leucine carboxyl methyltransferase 1)
- Anapc5 (anaphase-promoting complex subunit 5)
- Chek1 (checkpoint kinase 1)
- Il1b (interleukin 1 beta)
- Ttk (Ttk protein kinase)
- Spc24 (SPC24, NDC80 kinetochore complex component, homolog (S. cerevisiae))
- Ska1 (spindle and kinetochore associated complex subunit 1)
- Bub3 (BUB3 mitotic checkpoint protein)
- Mad2l1bp (MAD2L1 binding protein)
- Nme6 (NME/NM23 nucleoside diphosphate kinase 6)
- Bub1b (BUB1B, mitotic checkpoint serine/threonine kinase)
- Ins1 (insulin I)
- Bmp4 (bone morphogenetic protein 4)
- Igf2 (insulin-like growth factor 2)
- Khdc3 (KH domain containing 3, subcortical maternal complex member)
- Nup62 (nucleoporin 62)
- Apc (APC, WNT signaling pathway regulator)
- Psmg2 (proteasome (prosome, macropain) assembly chaperone 2)
- Fgfr3 (fibroblast growth factor receptor 3)
